microRNA set: TNIP2
Species: Homo sapiens
Database: miEAA, miRTarBase mature

microRNAs (40):
hsa-miR-636, hsa-miR-548bb-5p, hsa-miR-548ak, hsa-miR-548ab, hsa-miR-548j-5p, hsa-miR-548y, hsa-miR-548ar-5p, hsa-miR-3163, hsa-miR-548c-3p, hsa-miR-548i, hsa-miR-548h-5p, hsa-miR-595, hsa-miR-548av-5p, hsa-miR-548b-5p, hsa-miR-24-3p, hsa-miR-548am-5p, hsa-miR-548ae-5p, hsa-miR-340-5p, hsa-miR-548d-5p, hsa-miR-548ay-5p, hsa-miR-218-5p, hsa-miR-548as-5p, hsa-miR-6800-5p, hsa-miR-548ap-5p, hsa-miR-4795-3p,
hsa-miR-548o-5p, hsa-miR-648, hsa-miR-548w, hsa-miR-548c-5p, hsa-miR-559, hsa-miR-548au-5p, hsa-miR-1180-3p, hsa-miR-548l, hsa-miR-548a-5p, hsa-miR-5590-3p, hsa-miR-548aq-5p, hsa-miR-142-5p, hsa-miR-8054, hsa-miR-548ad-5p, hsa-miR-548k
